# ventral midline development (GO:0007418)

Organism: Mus musculus
Source: miEAA, GO Annotations indirect mature

microRNAs (1):
mmu-miR-29b-1-5p
